# CREB3L4 (cAMP responsive element binding protein 3 like 4)

Organism: Homo sapiens
Source: ChEA3 tissue library, ovary
Content: genes co-expressed with the factor in samples of this tissue

Co-expressed genes (300):
CXADR, MPZL2, ATRAID, PPP1CB, TMPRSS3, PIGC, KLK8, RFXANK, TMEM59, SLC44A4, SLPI, MYNN, TSTD1, HBP1, DOK5, SGPL1, TMEM219, NDUFA5, SINHCAF, SLC50A1, RPS27, TMEM33, DPY30, FLAD1, RBBP4,
DCUN1D1, PTBP2, STMP1, IRF6, BROX, SMIM22, ILF2, TBL1XR1, MLF1, SDHD, TSPAN31, FOLR1, CFAP126, OST4, KLHL24, SSR2, TMEM67, SYT11, SH3YL1, TMEM209, LRRC75A, SELENBP1, CLUL1, IFITM3, IFITM1,
NPC2, CLDN7, PSENEN, TMEM230, C12orf57, SPCS2, RPL18A, SMPDL3B, CD9, HLA-DMA, RNASE1, SERF2, PARD6B, ESRP1, SEC22A, CFAP300, DYNLRB2, CUTA, MAGED2, COX5B, TOR1AIP2, IRF9, ZNF16, GSTK1, TMEM139,
LMBRD1, KRTCAP2, RBM7, TSPAN6, ZNF250, MEA1, UFC1, RP11-467J12.4, TMEM50B, DNAJC19, ASS1, ABHD16A, SKIL, PCMTD2, MRPS21, SSR4, SMU1, COX7A2L, TNFSF13, ENPP5, MTPAP, H3-3A, SCNM1, CEP70, RP11-544M22.13,
PPIL6, NCOA7, VWA5A, PCNP, FAM76A, ARFIP1, RPL34, ATP6AP2, HIBCH, BST2, NDUFA13, ATP5ME, ATP5PO, ZNF512, DNAJB13, PACRG, DDOST, C1orf210, UBXN10, ACP1, SYPL1, GLUL, PNOC, CIMAP3, TTC5,
AFTPH, LAMTOR2, FAAH2, SOX4, NAALADL2, PFDN5, CCDC167, RPS19, CCDC186, CRIPT, RP11-255H23.2, RP11-577H5.5, AP000304.12, CASP1, ARID5B, ING4, RASSF9, SPCS1, ACVR2A, TMEM39A, PIGT, THADA, MRPL42, RGS9, PRDX2,
CLDN10, MAGEH1, PAFAH1B2, ELF3, DAAM1, ZNF394, C10orf95, ANKRD45, WDR83OS, NDUFB9, GORAB, ENPP4, ATP6V0B, PAN3, SDHAF4, NCK1, TMEM216, SLC25A3P1, ZBTB44, IRF2BP2, CSTF1, TRAF3IP2, DNALI1, FMC1, GALNT3,
CD164, COX16, RPS14, COX6A1, THNSL1, VSIG2, S100A13, ATP6V1F, PLSCR1, EMC4, COMMD6, KIAA0040, RPL15, MORN5, POLR1C, ERP27, OSER1, CDH1, IQCK, PGM2L1, COXFA4, TSC22D1, STK17B, OMA1, TMEM258,
TCTA, RPS26P31, ZNF626, HLA-DRA, GPBP1L1, PIGP, OXGR1, MRPL14, HIGD2A, SRP9, RSAD2, MDK, TMEM267, MPPED2, TMEM265, SUCLG1, TMEM35B, MPZL3, PRELID3B, CAPZA2, MRPL48, BBOX1, EFNA1, SELENOW, MAGT1,
POGLUT1, TMED4, GPN1, CRABP2, ADNP, LY6E, SDHAF3, CFAP95, PPCS, ARPC5, TRMT10C, COA5, GALM, COMMD10, ARSH, ABI1, CHODL, IFT46, ST7, NDUFB5, SMIM7, ZNF254, SMIM26, LAPTM4A, ZNF709,
UCP2, LAMTOR3, ZNF252P, ING3, ZNF148, NDUFA7, SIX4, ZNF681, NEK11, DPAGT1, PSME2, COMMD3, NCSTN, KBTBD3, LAMP2, PEX11B, PEX13, SMIM30, RPL35A, TMEM144, MAT2B, LYPD6B, BABAM2, HLA-DRB1, TSPYL1,
IFT70B, OSCP1, NME5, CYP4B1, C14orf119, IKZF5, CP, RPS18, ERGIC3, TIMMDC1, PSME1, KLK5, FBXO6, STYXL1, FAM162A, BLZF1, C2orf68, PAIP2B, VAMP8, SOX17, ZNF93, KLK7, CACUL1, IFT172, LIMS4
